# negative regulation of catabolic process

Organism: Gallus gallus
Source: Gene Ontology annotations
Aspect: biological process
Evidence codes: IEA electronic annotation

Any process that stops, prevents, or reduces the frequency, rate or extent of the chemical reactions and pathways resulting in the breakdown of substances.

Genes annotated directly (1):
- ZDHHC7 (zinc finger DHHC-type containing 7): involved in, IEA

Further genes annotated to more specific terms (188):
A0A8V0XYT9, A0A8V1ALD4, A1CF, ACACB, ADARB2, ADRA2A, ALK, ANGEL2, APOC3, AQP11, ATP2B4, AXIN2, AZIN1, BAG5, BCL2, BOLL, CBFA2T3, CDK5RAP3, CIDEA, CIDEC, CLEC16A, CPTP, CSDE1, CSNK2A2, CTSA,
DAB2IP, DAP, DAZL, DDRGK1, DFFA, DFFB, DHX34, DHX36, DKC1, DND1, E2F1, EGFR, EIF4ENIF1, EIF4G1, EIF4G2, ELAVL4, ENDOU, EP300, FAM46B, FAM46C, FAM46D, FAM76B, FBP1, FEZ1, FEZ2,
FLCN, FOXK1, FOXK2, FURIN, FXR1, GDNF, GIPC1, GLTSCR2, GPR50, HIPK2, HNRNPA0, HNRNPAB, HNRNPD, HNRNPU, HSP90AB1, HTRA2, IGF2BP1, IGF2BP2, IGF2BP3, IKBKE, IL10, KAT2A, KAT2B, KDM4A, KLHL22,
KLHL40, LARP1, LARP1B, LEPR, LOC769510, LRPPRC, LRRK2, LYPLA1, LZTS1, MAD2L1, MAD2L2, MAP1A, MAPKAPK2, MCL1, MEIOC, METTL3, METTL4, MTMR9LP, MTNR1A, MTNR1B, MTOR, MYD88, N4BP1, NAF1, NBAS,
NCOR1, NELL1, NOCT, NOS2, NQO1, NRDE2, NSUN2, OGT, OPHN1, PAIP1, PAK4, PAPD4, PAPD5, PAPD7, PARK7, PARN, PDE3B, PFKFB1, PHAX, PHF20L1, PINK1, PKP1, PKP3, PLIN1, PPARA,
PPP2CA, PPTC7, PSEN1, PSME3IP1, PTPN3, QSOX1, RBM24, RBM47, RIC1, RILP, RNH1, RPL23, RPL5, RPS7, RPTOR, RRAGD, RUBCN, SCFD1, SEC22B, SF3B3, SIRT2, SLIRP, SMCR8, SORL1, SRSF1,
STAT3, STYX, TAF9, TARDBP, TBC1D14, TENT5A, THRAP3, TIGAR, TIMP2, TIMP3, TIMP4, TIRAP, TLK2, TPT1, TRAF2, TRAF5, TRDMT1, TRIM25, TRIM63, TTC36, UBQLN4, UBXN2A, UFSP2, UPF3A, USP14,
USP25, USP30, USP38, USP5, USP8, VIP, VPS13C, VPS35, WAC, WDR20, WNK1, YBX1, ZC3H14

Identifier: GO:0009895
Synonyms: down regulation of catabolic process; down-regulation of catabolic process; downregulation of catabolic process; negative regulation of breakdown; negative regulation of catabolism; negative regulation of degradation
Parent terms: is a negative regulation of metabolic process; is a regulation of catabolic process
Regulates: negatively regulates catabolic process
Child terms with annotated genes: negative regulation of autophagy (43); negative regulation of nucleotide catabolic process (12); negative regulation of amine catabolic process (1); negative regulation of protein catabolic process (57); negative regulation of lipid catabolic process (11); negative regulation of RNA catabolic process (66); negative regulation of DNA catabolic process (2); negative regulation of receptor catabolic process (1)
